Organism: Mus musculus
Source: miEAA, GO Annotations indirect mature

microRNAs (35):
- mmu-miR-10a-5p
- mmu-miR-10b-5p
- mmu-miR-1195
- mmu-miR-1199-5p
- mmu-miR-1264-3p
- mmu-miR-135a-5p
- mmu-miR-135b-5p
- mmu-miR-139-5p
- mmu-miR-23a-3p
- mmu-miR-23b-3p
- mmu-miR-297b-3p
- mmu-miR-298-5p
- mmu-miR-3082-5p
- mmu-miR-3089-5p
- mmu-miR-339-5p
- mmu-miR-34a-5p
- mmu-miR-34b-5p
- mmu-miR-34c-5p
- mmu-miR-449a-5p
- mmu-miR-449b
- mmu-miR-449c-5p
- mmu-miR-466a-3p
- mmu-miR-466d-3p
- mmu-miR-466e-3p
- mmu-miR-466n-3p
- mmu-miR-467g
- mmu-miR-511-5p
- mmu-miR-5135
- mmu-miR-532-5p
- mmu-miR-546
- mmu-miR-582-5p
- mmu-miR-669f-3p
- mmu-miR-669m-3p
- mmu-miR-706
- mmu-miR-709

microRNA set: pyrimidine-specific mismatch base pair DNA N-glycosylase activity (GO:0008263)
